InterPro Predicted Protein Domain Annotations
Organism: Homo sapiens
Source: Harmonizome
Protein domains predicted for gene products based on sequence similarity to known domain signatures

Contactin-associated protein-like 3: CNTNAP3
GDP-mannose 4,6-dehydratase: GMDS
HAUS augmin-like complex subunit 4, metazoa: HAUS4
Condensin complex subunit 2/barren: NCAPH
N-terminal acetyltransferase A, auxiliary subunit: NAA15, NAA16
Ceroid-lipofuscinosis neuronal protein 6: CLN6
SUN domain-containing protein 2: SUN2
Cytochrome c oxidase assembly protein COX16: COX16
Uncharacterised protein family UPF0434/Trm112: PYURF, TRMT112
Ribosomal protein L2, C-terminal: MRPL2, RPL8
Transcription factor, GATA-2/3: GATA1, GATA2, GATA3
Mif2/CENP-C cupin domain: CENPC
p53/RUNT-type transcription factor, DNA-binding domain: RUNX1, RUNX2, RUNX3, TP53, TP63, TP73
1,4-alpha-glucan-branching enzyme, GlgB: GBE1
BMP-binding endothelial regulator protein: BMPER
Aspartyl/glutamyl-tRNA(Asn/Gln) amidotransferase, subunit B /E: GATB
Glutamate/phenylalanine/leucine/valine dehydrogenase, C-terminal: GLUD1, GLUD2
Lysosome membrane protein II: SCARB2
Ribosomal RNA adenine dimethylase: DIMT1, TFB1M
Receptor-interacting serine/threonine-protein kinase 2: RIPK2
Interleukin-32: IL32
Voltage-dependent calcium channel, R-type, alpha-1 subunit: CACNA1E
Protein of unknown function DUF3697, ubiquitin-associated protein 2: UBAP2, UBAP2L
Vesicle tethering protein Uso1/P115-like , head domain: USO1
I-BAR domain containing protein Pinkbar: BAIAP2L2
Chloramphenicol acetyltransferase-like domain: DBT, DLAT, DLST, PDHX
Condensin complex, subunit 1, N-terminal: NCAPD2
Cysteine-rich Golgi apparatus protein 1 repeat: GLG1
1-phosphatidylinositol 4,5-bisphosphate phosphodiesterase gamma-2: PLCG2
CYTH-like domain: THTPA
